Organism: Homo sapiens
Source: MSigDB 2026.2.Hs, GO biological process

Members (11):
- SIRT4 (sirtuin 4)
- ACADVL (acyl-CoA dehydrogenase very long chain)
- PLIN5 (perilipin 5)
- ACACB (acetyl-CoA carboxylase beta)
- APPL2 (adaptor protein, phosphotyrosine interacting with PH domain and leucine zipper 2)
- AKT1 (AKT serine/threonine kinase 1)
- MFSD2A (MFSD2 lysolipid transporter A, lysophospholipid)
- DGAT2 (diacylglycerol O-acyltransferase 2)
- SOX9 (SRY-box transcription factor 9)
- ACADL (acyl-CoA dehydrogenase long chain)
- ETFBKMT (electron transfer flavoprotein subunit beta lysine methyltransferase)

Set: GOBP_NEGATIVE_REGULATION_OF_FATTY_ACID_OXIDATION
negative regulation of fatty acid oxidation
Exact source: GO:0046322
